# SNARE complex assembly

Organism: Gallus gallus
Source: Gene Ontology annotations
Aspect: biological process
Evidence codes: IBA biological aspect of ancestor; IEA electronic annotation

The aggregation, arrangement and bonding together of a set of components to form a SNARE complex, a protein complex involved in membrane fusion; a stable ternary complex consisting of a four-helix bundle, usually formed from one R-SNARE and three Q-SNAREs with an ionic layer sandwiched between hydrophobic layers.

Genes annotated directly (6):
- TMEM27 (transmembrane protein 27): involved in, IEA
- VAMP2 (vesicle-associated membrane protein 2 (synaptobrevin 2)): involved in, IBA
- VAMP4 (vesicle associated membrane protein 4): involved in, IEA
- VAMP1 (vesicle-associated membrane protein 1 (synaptobrevin 1)): involved in, IBA
- VAMP3 (vesicle-associated membrane protein 3): involved in, IBA
- TLK1 (tousled like kinase 1): involved in, IEA

Identifier: GO:0035493
Parent terms: is a protein-containing complex assembly; part of vesicle fusion
